Phenotype: muscle cell of abdominal 5 ventral oblique muscle 2
Species: Drosophila melanogaster
Database: FlyBase phenotype annotations (phenotypic class, or the anatomical structure affected)
Description: Any muscle cell (FBbt:00005074) that is part of some abdominal 5 ventral oblique muscle 2 (FBbt:00058647).
Identifier: FBbt:00000838
Synonyms: A5 VO2 cell
Parent terms: is a muscle cell of A1-7 ventral oblique muscle 2; is a abdominal 5 ventral oblique muscle cell; part of abdominal 5 ventral oblique muscle 2

Genes whose perturbation gives this phenotype (2):
- insc (inscuteable): insc<3> PMID:7615665
- rho (rhomboid): rho<5> PMID:8426233
